microRNA set: negative regulation of tumor necrosis factor production (GO:0032720)
Species: Mus musculus
Database: miEAA, GO Annotations indirect mature

microRNAs (162):
mmu-let-7b-5p, mmu-let-7e-5p, mmu-miR-105, mmu-miR-10a-5p, mmu-miR-10b-5p, mmu-miR-1195, mmu-miR-1199-5p, mmu-miR-124-5p, mmu-miR-125a-5p, mmu-miR-125b-5p, mmu-miR-126a-3p, mmu-miR-126a-5p, mmu-miR-128-3p, mmu-miR-129-5p, mmu-miR-130a-3p, mmu-miR-130b-3p, mmu-miR-133a-3p, mmu-miR-136-5p, mmu-miR-138-5p, mmu-miR-139-5p, mmu-miR-141-3p, mmu-miR-146b-5p, mmu-miR-148a-3p, mmu-miR-148b-3p, mmu-miR-149-5p,
mmu-miR-150-5p, mmu-miR-152-3p, mmu-miR-15a-5p, mmu-miR-17-5p, mmu-miR-181a-5p, mmu-miR-181b-5p, mmu-miR-182-5p, mmu-miR-1839-5p, mmu-miR-1896, mmu-miR-18a-5p, mmu-miR-1903, mmu-miR-1912-3p, mmu-miR-1930-5p, mmu-miR-1933-3p, mmu-miR-1934-5p, mmu-miR-1946a, mmu-miR-195a-5p, mmu-miR-1964-5p, mmu-miR-1967, mmu-miR-1971, mmu-miR-1981-5p, mmu-miR-199a-5p, mmu-miR-19a-3p, mmu-miR-19b-3p, mmu-miR-1a-3p,
mmu-miR-1b-5p, mmu-miR-200a-3p, mmu-miR-203-3p, mmu-miR-204-5p, mmu-miR-210-3p, mmu-miR-212-5p, mmu-miR-217-5p, mmu-miR-22-3p, mmu-miR-23a-3p, mmu-miR-26a-5p, mmu-miR-27a-3p, mmu-miR-27a-5p, mmu-miR-290a-5p, mmu-miR-291a-3p, mmu-miR-292a-5p, mmu-miR-294-3p, mmu-miR-295-3p, mmu-miR-297a-5p, mmu-miR-297b-3p, mmu-miR-297b-5p, mmu-miR-297c-5p, mmu-miR-298-5p, mmu-miR-29a-3p, mmu-miR-29b-3p, mmu-miR-301a-3p,
mmu-miR-301b-3p, mmu-miR-302a-3p, mmu-miR-302b-3p, mmu-miR-302d-3p, mmu-miR-3064-5p, mmu-miR-3065-5p, mmu-miR-3082-5p, mmu-miR-3085-3p, mmu-miR-3089-5p, mmu-miR-3090-5p, mmu-miR-3092-3p, mmu-miR-3097-3p, mmu-miR-3097-5p, mmu-miR-3110-5p, mmu-miR-323-3p, mmu-miR-324-3p, mmu-miR-329-3p, mmu-miR-339-5p, mmu-miR-343, mmu-miR-346-3p, mmu-miR-3473c, mmu-miR-34a-5p, mmu-miR-34b-5p, mmu-miR-362-3p, mmu-miR-362-5p,
mmu-miR-363-5p, mmu-miR-384-3p, mmu-miR-425-5p, mmu-miR-434-3p, mmu-miR-466a-3p, mmu-miR-466b-3p, mmu-miR-466c-3p, mmu-miR-466d-3p, mmu-miR-466d-5p, mmu-miR-466e-3p, mmu-miR-466f-3p, mmu-miR-466h-5p, mmu-miR-466i-3p, mmu-miR-466i-5p, mmu-miR-466j, mmu-miR-466k, mmu-miR-466l-3p, mmu-miR-466l-5p, mmu-miR-466m-3p, mmu-miR-466m-5p, mmu-miR-466n-3p, mmu-miR-466n-5p, mmu-miR-466o-3p, mmu-miR-466p-3p, mmu-miR-466q,
mmu-miR-467f, mmu-miR-467g, mmu-miR-494-3p, mmu-miR-5119, mmu-miR-5125, mmu-miR-5126, mmu-miR-5127, mmu-miR-5135, mmu-miR-541-5p, mmu-miR-546, mmu-miR-5627-5p, mmu-miR-653-5p, mmu-miR-664-3p, mmu-miR-665-3p, mmu-miR-669c-3p, mmu-miR-669f-3p, mmu-miR-669h-3p, mmu-miR-669k-3p, mmu-miR-669m-3p, mmu-miR-669m-5p, mmu-miR-672-3p, mmu-miR-675-3p, mmu-miR-690, mmu-miR-696, mmu-miR-7017-5p,
mmu-miR-706, mmu-miR-709, mmu-miR-712-5p, mmu-miR-717, mmu-miR-758-3p, mmu-miR-759, mmu-miR-760-3p, mmu-miR-7b-5p, mmu-miR-804, mmu-miR-873a-5p, mmu-miR-876-5p, mmu-miR-9-5p
